Organism: Homo sapiens
Source: DSigDB
Evidence: text mining of abstracts

Genes named with it (4):
- CCK (cholecystokinin): PMID 23043971, 21438927, 23115121, 24430886, 21239462, 21557974
- CCKAR (cholecystokinin A receptor): PMID 21984583, 20953702, 20953702, 24817409, 21325647
- CCKBR (cholecystokinin B receptor): PMID 24704498, 22682150, 22848639, 24309294, 20979661
- CCL28 (C-C motif chemokine ligand 28): PMID 23115121, 23785073, 21525858, 21600166, 22682150, 22848639

Compound: Devazepide [USAN:INN]
